GO term: amino acid activation for nonribosomal peptide biosynthetic process
Species: Drosophila melanogaster
Database: Gene Ontology annotations
Description: Activation of an amino acid for incorporation into a peptide by a nonribosomal process.
Identifier: GO:0043041
Parent terms: is a amino acid activation; part of nonribosomal peptide biosynthetic process
Child terms with annotated genes: amino acid adenylylation by nonribosomal peptide synthase (1)
Aspect: biological process
Evidence codes: IBA biological aspect of ancestor; ISS sequence or structural similarity

Genes annotated directly (1):
- Aasdh (Aminoadipate-semialdehyde dehydrogenase): acts upstream of or within, ISS | involved in, IBA

Further genes annotated to more specific terms (1):
e
